# autosomal recessive nonsyndromic deafness 49

Organism: Drosophila melanogaster
Source: Alliance of Genome Resources disease annotations
Evidence codes: IEA electronic annotation

An autosomal recessive nonsyndromic deafness that is characterized by prelingual onset with moderate to profound, stable hearing loss and has material basis in mutation in the MARVELD2 gene on chromosome 5q13.

Associated genes (1):
- Su(Tpl) (Suppressor of Triplolethal): implicated via orthology, IEA based on Marveld2 (Mmu)

Identifier: DOID:0110506
Synonyms: autosomal recessive deafness 49; AUTOSOMAL RECESSIVE NONSYNDROMIC HEARING LOSS 49; DFNB49; MARVELD2-RELATED CONDITION; MARVELD2-RELATED DISORDERS; neurosensory deafness, autosomal recessive 49
Parent terms: is a autosomal recessive nonsyndromic deafness
